TG(18:0/20:3(5Z,8Z,11Z)/20:1(11Z))
Homo sapiens, Harmonizome dataset HMDB Metabolites of Enzymes

Link: http://www.hmdb.ca/metabolites/HMDB45000
Set type: metabolite
Association: protein-metabolite associations by manual literature curation
Measurement: association by literature curation

Genes (34):
- LPL (lipoprotein lipase)
- APOC3 (apolipoprotein C3)
- APOA1 (apolipoprotein A1)
- DGAT2 (diacylglycerol O-acyltransferase 2)
- MOGAT3 (monoacylglycerol O-acyltransferase 3)
- DGAT1 (diacylglycerol O-acyltransferase 1)
- LIPC (lipase C, hepatic type)
- CD36 (CD36 molecule (CD36 blood group))
- CEL (carboxyl ester lipase)
- PLB1 (phospholipase B1)
- LIPE (lipase E, hormone sensitive type)
- MTTP (microsomal triglyceride transfer protein)
- PNLIPRP1 (pancreatic lipase related protein 1)
- MGLL (monoglyceride lipase)
- PNPLA3 (patatin like domain 3, 1-acylglycerol-3-phosphate O-acyltransferase)
- P4HB (prolyl 4-hydroxylase subunit beta)
- MOGAT2 (monoacylglycerol O-acyltransferase 2)
- CETP (cholesteryl ester transfer protein)
- APOE (apolipoprotein E)
- APOA4 (apolipoprotein A4)
- MOGAT1 (monoacylglycerol O-acyltransferase 1)
- PNLIPRP2 (pancreatic lipase related protein 2 (gene/pseudogene))
- CPT2 (carnitine palmitoyltransferase 2)
- APOB (apolipoprotein B)
- LIPA (lipase A, lysosomal acid type)
- APOA5 (apolipoprotein A5)
- CPT1A (carnitine palmitoyltransferase 1A)
- LIPG (lipase G, endothelial type)
- PNPLA4 (patatin like domain 4, phospholipase and triacylglycerol lipase)
- PNLIP (pancreatic lipase)
- SLC27A1 (solute carrier family 27 member 1)
- CES1 (carboxylesterase 1)
- LIPF (lipase F, gastric type)
- CPT1B (carnitine palmitoyltransferase 1B)
